Disease: Limited extraocular movements
Species: Homo sapiens
Database: DisGeNET, all sources
UMLS: C1858427
Class: Finding

Score 0.1 to 0.3 (11):
- HSD17B4 (hydroxysteroid 17-beta dehydrogenase 4)
- LAMB2 (laminin subunit beta 2)
- NDUFB8 (NADH:ubiquinone oxidoreductase subunit B8)
- NDUFS2 (NADH:ubiquinone oxidoreductase core subunit S2)
- SURF1 (SURF1 cytochrome c oxidase assembly factor)
- VAMP1 (vesicle associated membrane protein 1)
- COLQ (collagen like tail subunit of asymmetric acetylcholinesterase)
- SCO2 (synthesis of cytochrome C oxidase 2)
- CHP1 (calcineurin like EF-hand protein 1)
- NDUFAF3 (NADH:ubiquinone oxidoreductase complex assembly factor 3)
- IRF2BPL (interferon regulatory factor 2 binding protein like)
